Gene list: Encephalitis lethargica
Species: Homo sapiens
Database: Enrichr library Rare Diseases AutoRIF ARCHS4 Predictions
Set type: genes associated with a disease
Resource: https://amp.pharm.mssm.edu/geneshot/

Genes (200):
CKMT2, MYZAP, ASB10, SMTNL1, CRYAB, HSPB3, TNNC2, PEBP4, AQP4, SOD2, PDLIM3, LRRC39, ART3, GPRC5B, LRRC2, MYOZ1, MYL3, FXYD1, SLC41A1, MYH7B, RYR2, CAND2, SGCA, TMEM38A, SCN1B,
COQ8A, MYLK2, USP13, LMOD2, FHL3, ACO2, TNNC1, S100A1, MYOM1, PROB1, CAVIN4, UNC45B, SMYD1, ANKRD23, DENND5A, PLPP7, SORBS1, ACTN2, SH3BGR, SMTNL2, CPT1B, TTYH2, GPD1L, NT5C1A, CSRP3,
ATP2A2, CTNNA3, ACTA1, FHL1, MYO18B, XIRP1, DHRS7C, APOBEC2, TNNT3, SVIL, TNNI2, SCN5A, SYNPO2L, SYNPO, PERM1, DNAJB5, HSPB6, TNNT1, STYXL2, POPDC2, MYF6, NRAP, SYNM, DTNA, TCAP,
AMPD3, CKM, MYOT, PDE4DIP, PGAM2, HSPB2-C11orf52, CH17-472G23.4, ASB15, IL27, SHISA4, FABP3, PFKFB3, CACNA1S, RPL7P3, TRIM63, JPH2, FYCO1, CASQ1, ASB11, TXLNB, PPP1R3A, SGCG, MYOM2, RBM24, NIBAN1,
SNTA1, STAC3, RRAD, FBP2, C10orf71, OBSCN, MYH7, SEMA6C, MYPN, ZBTB47, CORO6, MYH2, RPL3L, SRL, NDRG2, ASB2, KBTBD12, TACC2, ADSS1, NMRK2, MYBPC1, AKAP6, MYOZ2, HJV, WI2-1896O14.1,
AC013461.1, FITM1, PPP1R12B, ADCY5, ATP2A1, AMPD1, IL10, ATP1A2, CASQ2, LDB3, ENO3, ALPK3, LRRC14B, ANKRD2, PLN, MB, MYO18A, TOM1L2, SYPL2, TRIM54, SMCO1, PFKM, DUSP13B, XIRP2, SAMD4A,
GPR132, SLN, TRDN, ADPRHL1, IL1B, TNNI3, MYL1, CALML6, PYGM, TRAF1, KLHL31, HSPB8, COX6A2, MYBPC2, CMYA5, CCL3L3, BIN1, MYBPC3, FBXO40, PADI2, RYR1, ABRA, SPEG, CA3, TMOD1,
NEB, MYOM3, KLHL41, PPP1R3C, SRPK3, DES, PLCL1, TMOD4, RP11-766F14.2, NPY6RP, KCNJ12, LDHD, HSPB7, SLC25A4, HHATL, CLIC5, CACNG1, MYADML2, TTN, SMPX, KLHL40, SCN4A, KLHL38, MLIP, PTP4A3
